# REACTOME_DAG1_CORE_M3_GLYCOSYLATIONS

Organism: Homo sapiens
Source: MSigDB 2026.2.Hs, Reactome pathways

DAG1 core M3 glycosylations

Members (6):
B3GALNT2, DAG1, POMGNT2, POMK, POMT1, POMT2

Exact source: R-HSA-8932505
